Organism: Homo sapiens
Source: Harmonizome dataset GO Biological Process Annotations 2023
Set type: biological process
Association: gene-biological process associations from curated gene annotations
Measurement: association by literature curation

Genes (17):
- AKR1C3 (aldo-keto reductase family 1 member C3)
- PTGR1 (prostaglandin reductase 1)
- CYP2S1 (cytochrome P450 family 2 subfamily S member 1)
- GSTM1 (glutathione S-transferase mu 1)
- AKR1C1 (aldo-keto reductase family 1 member C1)
- CYP4F8 (cytochrome P450 family 4 subfamily F member 8)
- AKR1C4 (aldo-keto reductase family 1 member C4)
- ACOX1 (acyl-CoA oxidase 1)
- PTGES (prostaglandin E synthase)
- GSTA1 (glutathione S-transferase alpha 1)
- CES1 (carboxylesterase 1)
- HPGDS (hematopoietic prostaglandin D synthase)
- PTGR2 (prostaglandin reductase 2)
- AKR1C2 (aldo-keto reductase family 1 member C2)
- GSTP1 (glutathione S-transferase pi 1)
- PLAA (phospholipase A2 activating protein)
- HPGD (15-hydroxyprostaglandin dehydrogenase)

Set: prostanoid metabolic process
The chemical reactions and pathways involving prostanoids, any compound based on or derived from the prostanoate structure. (Gene Ontology, GO_0006692)
Link: http://amigo.geneontology.org/amigo/term/GO_0006692
